# congenital myasthenic syndrome

Organism: Homo sapiens
Source: Harmonizome dataset DISEASES Curated Gene-Disease Association Evidence Scores
Set type: disease
Association: gene-disease associations by integrating evidence from manual literature curation
Measurement: association by literature curation

A neuromuscular junction disease that is characterized by weakness and easy fatiguability resulting from a genetic defect at the junction where the nerve stimulates muscle activity that result in muscle weakness and may affect nerve cells (presynaptic), muscle cells (postsynaptic) or the space between nerve and muscle cells (synaptic). (Human Disease Ontology, DOID_3635)

Genes (14):
- RAPSN (receptor associated protein of the synapse)
- CHRNA1 (cholinergic receptor nicotinic alpha 1 subunit)
- COLQ (collagen like tail subunit of asymmetric acetylcholinesterase)
- MUSK (muscle associated receptor tyrosine kinase)
- SCN4A (sodium voltage-gated channel alpha subunit 4)
- PLEC (plectin)
- GFPT1 (glutamine--fructose-6-phosphate transaminase 1)
- AGRN (agrin)
- CHAT (choline O-acetyltransferase)
- CHRNB1 (cholinergic receptor nicotinic beta 1 subunit)
- CHRNE (cholinergic receptor nicotinic epsilon subunit)
- DOK7 (docking protein 7)
- CHRND (cholinergic receptor nicotinic delta subunit)
- DPAGT1 (dolichyl-phosphate N-acetylglucosaminephosphotransferase 1)
